TRPV6 (Homo sapiens): relations recorded in MSigDB transcription factor motif sets

TRPV6 has its expression controlled by HOXA5; MAZ; NKX2-1; PPARA; TLX2; ZEB1.